Organism: Homo sapiens
Source: Enrichr library Rummagene transcription factors
Set type: gene sets mined from supplementary tables of open-access papers
Resource: https://rummagene.com/

Genes (22):
ACTG1, CALM2, CFL1, EEF1A1, EEF1A1P5, EEF1G, HNRNPA1, HNRNPA1L2, HNRNPA1L3, PPIA, RPL23A, RPL30, RPL37A, RPL37AP8, RPL39, RPL6, RPS11, RPS18, RPS23, RPS3A, TUBA1B, TUBA1C

Set: PMC2640357-1471-2105-10-42.nxml--TGIF1 TGIF1
Study: PMC2640357
